# PD179751

Organism: Homo sapiens
Source: Probes & Drugs

Targets (6):
- PRSS1 (serine protease 1): biochemical pActivity 4.82
- PLG (plasminogen): biochemical pActivity 5.17
- C1R (complement C1r): biochemical pActivity 4.78
- F2 (coagulation factor II, thrombin): biochemical pActivity 6.29
- NGFG: biochemical pActivity 5.0
- C1S (complement C1s): biochemical pActivity 5.9
